# cytochrome-c oxidase activity

Organism: Homo sapiens
Source: miEAA, miRPathDB GO Molecular function mature

microRNAs (3):
hsa-miR-200a-3p, hsa-miR-3146, hsa-miR-371b-3p
